# communicating hydrocephalus

Organism: Homo sapiens
Source: Harmonizome dataset DISEASES Text-mining Gene-Disease Association Evidence Scores
Set type: disease
Association: gene-disease associations from automated text-mining of biomedical literature
Measurement: association by text-mining

Genes (93):
SNPH, LRG1, SFMBT1, HYDIN, SLC6A5, CEBPZ, ARSB, AAMP, GLRB, PARP9, ASPSCR1, VAC14, PRAMEF9, VIT, ALB, ADAMTS2, GLRA1, HCRT, MAPT, FXYD5, NR2C2, PACRG, APOE, IRF6, PTGDS,
SST, NPY, TGFB1, ADD3, NPFF, AQP1, YWHAB, GML, TGFB2, DBI, AGAP3, PYY, PTPN13, VIP, MRS2, NAA10, NPS, CHAT, E2F5, AVP, AQP4, TTR, MBP, PRB3, KLK8,
MLX, KCNA5, MRPL49, BDKRB2, PSEN1, NFIA, HPN, CRLF1, PRRC2A, TIMP4, APOD, BMP6, MAPK14, RER1, ADD1, GK, EFS, ADORA2A, EXTL3, IDUA, IDS, IL10, ENO2, NFIX, AMBP,
ADRA1D, CNTF, GCH1, DES, AHSG, FABP3, XRCC6, LIG3, L1CAM, TF, ARSH, CALD1, CLU, GAL, AQP2, BDNF, TRIM37, VIM
